Organism: Homo sapiens
Source: ChEA3 tissue library, cervix
Content: genes co-expressed with the factor in samples of this tissue

Co-expressed genes (300):
UBASH3B MOK F11R NIPAL1 ELAVL2 THBD MAP3K9 LY75 INAVA TMEM40 P2RY2 B3GNT5 MOB3B STON2 TJP2 NRXN3 CDC50B CCDC9B GNA15 CDH3 MTSS1 CTCFL BLCAP RAC2 TSPAN1
TSPAN14 CA2 EHF IGF2BP2 DCUN1D1 GALNT3 XDH TACSTD2 STEAP2 SLFN13 KRT5 SLC26A2 PTPRZ1 SEC14L2 GJB2 OVOL2 FGFBP1 TP63 AFAP1L2 KDF1 IL1RAP RAB38 EPHA1 SH3YL1 GPAT2
PPP1R14C CGB7 SELENOW EMP1 CDHR1 ITGA6 S100A14 ANKRD20A10P ATP13A3 TMCC3 B3GNT2 FRMD3 RPS26P4 ESRP1 CTSV PTPN1 SEMA7A KRT19P1 SLC2A9 ADGRF4 BNC1 EMB ITGB6 BCRP4 ALDH1A3
MMP1 ASIC2 LAMC2 COL17A1 MDFI JAG1 RSPO4 SERPINB7 GABRA5 ARSI QRFPR AREG RASAL2 NCEH1 BNIP3P4 ARL4C ANXA8 PTBP3 TRNP1 PRKAG2 VSTM2L RASA2 ANKRD65 STEAP1B CYRIB
SPINT2 TMEM125 C14orf39 COL22A1 SCNN1A LAMA3 EDARADD ANXA1 CBLC CRYBG1 DSC3 S100A2 IRF6 GYG1P1 UBA6 GPR87 GYG1P3 PNLIPRP3 CTSC INPP4B RP11-402P6.12 APCDD1L FLRT3 CST6 CALM2
ZBED2 CDS1 NTF4 KRT6A AD000091.3 AC087762.1 SOX15 CDK15 ELOVL7 MAJIN MRPL30P1 GOLT1A ARHGAP29 TNFRSF6B HSPE1P3 ZNF772 FZD6 CLDN12 LIG4 HTR7 HCG4 ESX1 GALNT14 ARB2BP FDX1P1
DCBLD2 TSPAN16 MYO5B LRRC8C RP11-478C6.6 TGFA LAD1 CAV2 ZNF732 C1orf116 FOXN2 LPAR3 CNTNAP3B BEX1 HMGA2 BAZ1A CYP24A1 ETS1 MREG MYH16 RP11-761N21.2 DEF6 NPBWR1 CGN ATP11B
NKX1-2 CGB8 MYO1B CAV1 CPNE4 RPL7AP28 MBOAT2 GINS1 DUX4L34 ACTG1P11 ACTG1P2 EVA1A BMP2K RIPPLY2 MATN3 KCNQ5 HTR1B SDR42E1 PLXNA2 HNRNPA1P26 FUT8 OR2W3 RPSAP52 PTPN20 KLF7
RP11-478C6.5 F3 SLITRK6 SERPINB2 WNT9A ENTPD6 CRKL EFNB1 HMGN2P31 GSTCD FLRT2 RP11-83M16.3 GRHL2 BNIP3P17 WDR20 RP11-420K14.3 CNTN1 FAR1 IL36G GPR68 ATP8B1 RAP2B DBF4 RGS20 NECTIN1
ACTBL2 MLF1 THBS1 UGCG CTAGE8 TMEM171 CDS2 MAPK13 PLEKHF2 PPP4R4 ARRDC4 ALCAM RMI1 C7orf57 STK24P1 NRCAM C1orf74 LHX1 CLDN7 PRNP SUPT16HP1 LRATD2 MEP1A AFDN BCAP29
AC004556.1 TEX30 WIF1 ASAP2 RP11-1070B7.2 SYPL1 LAMB3 CASP3 SORCS3 ZNF542P HMGA1P1 GS1-44D20.1 SERPINA5 CDH1 HNRNPA1P33 ZNF541 STEAP1 PPIAP9 BMAL2 PTHLH HYCC1 ITGA3 LIMK2 WNT7A NETO1
DGKA SELENOT TBX18 IGFBPL1 EFNB2 SPCS3 CAMK2N1 SPRR4 FAM3C DNAJB14 SQOR INSYN2B ACTR3 BMS1P15 DICER1 SRC MICAL2 PSPC1P2 MB21D2 SERPINB5 ITCH LRRC10B BEX2 NKX2-4 PFN2

Transcription factor: HES2 (hes family bHLH transcription factor 2)
